# right lung caudal lobe

Organism: Mus musculus
Source: Alliance of Genome Resources curated wild-type expression
Aspect: anatomical structure

Genes expressed here (2):
- Akr1c6 (aldo-keto reductase family 1, member C6): (TS23, RNA in situ) PMID:21267068
- Foxa2 (forkhead box A2): (TS21, immunohistochemistry) PMID:9731531

Further genes annotated to more specific terms (2):
- Frat1 (frequently rearranged in advanced T cell lymphomas)
- Sfi1 (Sfi1 homolog, spindle assembly associated (yeast))

Identifier: EMAPA:17986
Parent terms: is a right lung lobe
Child terms with annotated genes: right lung caudal lobe lobar bronchus (2); right lung caudal lobe bronchiole (1)
